Organism: Homo sapiens
Source: KEA3, Cheng.PPI library
Content: binding partners compiled by Cheng and colleagues

Interacting proteins (6):
- MAP2K1 (mitogen-activated protein kinase kinase 1)
- MAPK1 (mitogen-activated protein kinase 1)
- MAP3K8 (mitogen-activated protein kinase kinase kinase 8)
- COPS6 (COP9 signalosome subunit 6)
- MAPK3 (mitogen-activated protein kinase 3)
- RAF1 (Raf-1 proto-oncogene, serine/threonine kinase)

Kinase: KSR2 (kinase suppressor of ras 2)
